SIX5 (SIX homeobox 5) (part 1 of 3)
Homo sapiens, GTRD 20.06

Method: at least one ChIP-seq meta-cluster of the factor in the promoter, -1000 to +100 bp from the transcription start site

Bound genes (9149):
AAAS, AAGAB, AAK1, AAMDC, AAMP, AANAT, AAR2, AARS1, AARS2, AARSD1, AASDH, AATF, ABCA11P, ABCA17P, ABCA3, ABCA7, ABCB10, ABCB7, ABCB8, ABCB9, ABCC10, ABCC5, ABCD4, ABCE1, ABCF1,
ABCF2, ABCF3, ABHD1, ABHD11, ABHD12, ABHD13, ABHD14B, ABHD15, ABHD16A, ABHD17A, ABHD17B, ABHD2, ABHD5, ABI1, ABITRAM, ABLIM1, ABLIM2, ABR, ABRAXAS2, ABT1, ABTB2, AC001226.1, AC002064.1, AC002310.2, AC002310.4,
AC002470.1, AC003666.1, AC004156.1, AC004494.1, AC004771.3, AC004771.4, AC004839.2, AC004870.2, AC004895.1, AC004908.2, AC005288.1, AC005332.1, AC005342.1, AC005523.1, AC005696.1, AC005786.2, AC006058.3, AC006115.1, AC006213.2, AC006238.1, AC006449.6, AC006581.1, AC007029.1, AC007656.2, AC007834.1,
AC007881.3, AC008403.3, AC008572.1, AC008686.1, AC008734.2, AC008735.2, AC008763.1, AC008764.6, AC008897.2, AC009118.2, AC009126.1, AC009127.1, AC009133.4, AC009163.7, AC009229.3, AC009309.1, AC009403.2, AC009630.2, AC009812.1, AC009961.1, AC010198.1, AC010319.3, AC010325.2, AC010327.5, AC010336.1,
AC010424.3, AC010504.1, AC010654.1, AC010761.5, AC010761.6, AC010883.1, AC011445.2, AC011466.1, AC011468.5, AC011481.1, AC011498.1, AC011815.1, AC012306.2, AC012313.7, AC012313.9, AC012485.1, AC012615.1, AC013565.3, AC015726.2, AC015795.1, AC015802.4, AC015849.2, AC015987.1, AC016027.1, AC016257.1,
AC016738.1, AC016773.1, AC017083.1, AC018653.1, AC018926.2, AC020659.2, AC020661.4, AC020765.2, AC020910.5, AC021016.3, AC021491.1, AC021860.1, AC022098.4, AC022154.1, AC022364.1, AC022509.4, AC022613.2, AC023509.3, AC025287.2, AC025766.1, AC026191.1, AC026401.2, AC026691.1, AC026770.1, AC026785.3,
AC027031.2, AC027601.4, AC027644.3, AC034102.3, AC048341.2, AC051619.7, AC053503.5, AC062015.1, AC064801.1, AC067930.1, AC068205.2, AC068473.5, AC068580.1, AC068724.1, AC068831.6, AC069185.1, AC073263.2, AC073389.1, AC073508.3, AC073657.1, AC073842.2, AC073896.4, AC074029.3, AC074032.1, AC074044.1,
AC074212.1, AC074286.1, AC078846.1, AC079305.1, AC080013.5, AC083843.2, AC083880.1, AC084024.3, AC087239.1, AC087289.2, AC087388.1, AC087501.3, AC087623.2, AC090607.5, AC090617.1, AC090844.2, AC091212.1, AC091271.1, AC092068.1, AC092117.1, AC092119.3, AC092295.1, AC092634.4, AC092849.2, AC092944.1,
AC093152.1, AC093249.2, AC093484.4, AC093503.1, AC093512.1, AC097532.2, AC098850.2, AC098934.4, AC099343.2, AC099541.1, AC099811.5, AC100778.3, AC100835.1, AC103591.3, AC103702.1, AC103724.3, AC103876.1, AC103952.1, AC104506.1, AC104564.4, AC104662.2, AC104695.4, AC105137.2, AC106028.2, AC108206.1,
AC108673.2, AC110769.2, AC112220.2, AC112907.1, AC114271.1, AC114488.3, AC114956.3, AC117394.2, AC118553.1, AC120024.1, AC120498.9, AC122688.2, AC125494.1, AC127002.2, AC131235.3, AC132872.1, AC133550.3, AC133552.5, AC134349.1, AC134682.1, AC134772.1, AC135048.3, AC135050.5, AC135782.3, AC137630.3,
AC139530.1, AC139795.2, AC142472.1, AC145207.2, AC145285.3, AC145285.6, AC211476.2, AC231533.1, AC233992.3, AC239800.2, AC242426.2, AC242426.3, AC243585.2, AC245014.3, AC245052.1, AC254629.1, AC254633.1, ACAD10, ACAD11, ACAD8, ACAD9, ACADSB, ACADVL, ACAP2, ACAT1,
ACAT2, ACBD3, ACBD4, ACBD5, ACCS, ACD, ACHE, ACIN1, ACLY, ACO2, ACOT13, ACOT8, ACOX1, ACOX3, ACP2, ACP6, ACSF3, ACSM3, ACTB, ACTL6A, ACTMAP, ACTN3, ACTN4, ACTR10, ACTR1A,
ACTR1B, ACTR2, ACTR3, ACTR3B, ACTR3C, ACTR6, ACTR8, ACVR1, ACVR2B, ACY1, ACYP1, ACYP2, AD000671.3, ADAM15, ADAM17, ADAM22, ADAM23, ADAMTS6, ADAP1, ADAP2, ADAR, ADARB1, ADAT1, ADAT2, ADAT3,
ADCK1, ADCK5, ADD1, ADGRE3, ADGRF3, ADGRG1, ADGRG7, ADGRV1, ADIPOR1, ADIPOR2, ADISSP, ADK, ADNP, ADO, ADPGK, ADPRHL1, ADPRM, ADPRS, ADRM1, ADSL, ADSS2, AEBP2, AF111167.1, AF111169.2, AFF1,
AFG1L, AFG2A, AFG2B, AFTPH, AGA, AGAP1, AGBL3, AGBL5, AGFG1, AGFG2, AGGF1, AGK, AGK-DT, AGO3, AGPAT1, AGPAT4, AGPAT5, AGPS, AGPS-DT, AGTRAP, AHCTF1, AHCY, AHCYL1, AHCYL2, AHDC1,
AHR, AHSA1, AIDA, AIFM1, AIM2, AIMP1, AIP, AIRIM, AJ009632.2, AK2, AK3, AK6, AK9, AKAP10, AKAP13, AKAP17A, AKAP3, AKAP7, AKAP8, AKAP8L, AKIRIN1, AKIRIN2, AKNAD1, AKR1A1, AKR1B1,
AKR1E2, AKT1S1, AKT2, AL020996.1, AL023803.3, AL031056.1, AL031432.3, AL031665.2, AL034428.1, AL034548.1, AL035427.1, AL049597.2, AL049780.2, AL109614.1, AL109811.4, AL109945.1, AL118558.3, AL121672.1, AL121845.4, AL121985.1, AL132857.1, AL133396.2, AL133551.1, AL135905.1, AL136301.1,
AL136964.1, AL137127.1, AL137779.1, AL137802.2, AL137856.1, AL138762.1, AL138831.1, AL139035.1, AL139123.1, AL139288.1, AL158817.1, AL158835.2, AL160291.1, AL160313.1, AL161729.1, AL161756.1, AL161937.1, AL162171.1, AL162258.2, AL162595.2, AL353622.2, AL353708.1, AL353708.3, AL353771.1, AL354919.2,
AL356488.2, AL357033.3, AL358790.1, AL358933.1, AL359710.1, AL359711.2, AL359878.1, AL360012.1, AL392046.1, AL392172.1, AL451085.1, AL512604.3, AL512625.2, AL513320.1, AL583722.1, AL590714.1, AL590787.1, AL592295.4, AL596094.1, AL627171.1, AL645941.1, AL672277.1, AL691403.2, AL691432.2, AL691482.3,
AL731577.2, AL732314.6, ALAD, ALDH18A1, ALDH1A2, ALDH3A1, ALDH3B1, ALDH4A1, ALDH6A1, ALDOA, ALDOC, ALG1, ALG10, ALG10B, ALG11, ALG12, ALG14, ALG2, ALG3, ALG5, ALG6, ALG8, ALG9, ALKBH1, ALKBH2,
ALKBH3, ALKBH4, ALKBH5, ALKBH6, ALKBH7, ALKBH8, ALOX12B, ALPK1, ALS2, ALYREF, AMACR, AMBRA1, AMD1, AMDHD1, AMDHD2, AMMECR1, AMMECR1L, AMN1, AMN1-AS1, AMPD2, AMPD3, AMT, AMY2A, AMZ2, ANAPC1,
ANAPC10, ANAPC11, ANAPC13, ANAPC15, ANAPC16, ANAPC2, ANAPC5, ANAPC7, ANG, ANGEL1, ANGEL2, ANK3, ANKDD1A, ANKFY1, ANKH, ANKHD1, ANKHD1-DT, ANKHD1-EIF4EBP3, ANKIB1, ANKLE2, ANKMY2, ANKRA2, ANKRD10, ANKRD11, ANKRD12,
ANKRD13A, ANKRD13B, ANKRD13C, ANKRD13C-DT, ANKRD16, ANKRD17, ANKRD17-DT, ANKRD23, ANKRD24, ANKRD26, ANKRD27, ANKRD39, ANKRD40, ANKRD42, ANKRD42-DT, ANKRD46, ANKRD54, ANKS3, ANKS6, ANKZF1, ANO10, ANO8, ANP32A, ANP32B, ANPEP,
ANTKMT, ANTXR1, ANXA13, ANXA2R, ANXA4, ANXA7, AOPEP, AP000347.2, AP000547.3, AP000769.2, AP000781.1, AP000786.1, AP000894.4, AP000936.1, AP001062.2, AP001107.3, AP001107.5, AP001160.3, AP001178.1, AP001267.1, AP001269.4, AP001412.1, AP001437.1, AP003068.1, AP004609.3,
AP005329.3, AP1AR, AP1G1, AP1G2, AP1M1, AP1S1, AP1S3, AP2A1, AP2A2, AP2B1, AP2M1, AP2S1, AP3B1, AP3B2, AP3D1, AP3M2, AP3S1, AP3S2, AP4B1, AP4E1, AP4M1, AP5M1, AP5S1, AP5Z1, APBA3,
APBB3, APC, APEH, APEX1, APH1A, API5, APIP, APLF, APLP1, APMAP, APOBEC3C, APOBEC3D, APOBEC3H, APOBR, APOL2, APOM, APOO, APOOL, APPBP2, APPL2, APTX, AQP1, AQR, ARAF, ARAP1,
ARB2A, ARCN1, AREL1, ARF1, ARF3, ARF4, ARF6, ARFGAP1, ARFGAP2, ARFGAP3, ARFGEF2, ARFIP1, ARFIP2, ARFRP1, ARGLU1, ARHGAP1, ARHGAP11A, ARHGAP11B-DT, ARHGAP19, ARHGAP19-SLIT1, ARHGAP22, ARHGAP24, ARHGAP28, ARHGAP30, ARHGAP31-AS1,
ARHGAP44, ARHGAP45, ARHGAP9, ARHGDIA, ARHGEF1, ARHGEF12, ARHGEF37, ARHGEF6, ARHGEF7, ARID1A, ARID2, ARID3B, ARID4A, ARID4B, ARID5A, ARIH1, ARIH2, ARK2N, ARL1, ARL10, ARL13B, ARL14EP, ARL16, ARL2, ARL2-SNX15,
ARL5B, ARL6, ARL6IP1, ARL6IP4, ARL6IP6, ARL8B, ARMC1, ARMC10, ARMC5, ARMC7, ARMC8, ARMCX5, ARMCX5-GPRASP2, ARMH3, ARMH4, ARPC1A, ARPC1B, ARPC3, ARPC4, ARPC4-TTLL3, ARPC5, ARPC5L, ARPP19, ARPP21-AS1, ARRDC1-AS1,
ARSK, ART3, ART5, ARTN, ARV1, ARVCF, ASAH1, ASAH2B, ASAP2, ASB1, ASB13, ASB16-AS1, ASB6, ASB7, ASB8, ASCC1, ASCC3, ASF1A, ASH1L, ASH2L, ASL, ASNS, ASPH, ASPHD2, ASPSCR1,
ASTE1, ASXL1, ASXL2, ATAD1, ATAD2, ATAD2B, ATAD3A, ATAD3B, ATAD5, ATAT1, ATE1, ATF1, ATF4, ATF5, ATF6, ATF6-DT, ATF6B, ATF7, ATF7-NPFF, ATF7IP, ATG101, ATG12, ATG13, ATG14, ATG16L1,
ATG16L2, ATG2A, ATG3, ATG4A, ATG4B, ATG4C, ATG5, ATG7, ATG9A, ATL2, ATL3, ATMIN, ATN1, ATOH1, ATP11A, ATP11C, ATP13A1, ATP13A2, ATP13A4, ATP1A1, ATP1A1-AS1, ATP1A4, ATP2B1, ATP2B1-AS1, ATP2B4,
ATP2C1, ATP5F1A, ATP5F1B, ATP5F1D, ATP5MC1, ATP5MC2, ATP5MC3, ATP5ME, ATP5MF, ATP5MF-PTCD1, ATP5MG, ATP5MGP7, ATP5MJ, ATP5MK, ATP5PB, ATP5PD, ATP5PF, ATP5PO, ATP6AP1, ATP6AP1-DT, ATP6AP2, ATP6V0B, ATP6V0C, ATP6V0CP3, ATP6V0D1,
ATP6V0D1-DT, ATP6V0E1, ATP6V1A, ATP6V1D, ATP6V1E1, ATP6V1F, ATP6V1G1, ATP6V1G2, ATP6V1G2-DDX39B, ATP6V1H, ATP7A, ATP7B, ATP8A1, ATP8B1-AS1, ATP8B2, ATP9B, ATPAF1, ATPAF2, ATPSCKMT, ATR, ATRAID, ATRN, ATXN10, ATXN1L, ATXN2,
ATXN2-AS, ATXN2L, ATXN3, ATXN7L2, ATXN7L3, ATXN7L3B, AUH, AUP1, AURKA, AURKAIP1, AUTS2, AVL9, AXDND1, AZI2, AZIN1, AZIN2, B2M, B3GALNT2, B3GALT6, B3GALT9, B3GAT3, B4GALT3, B4GALT7, B9D1, B9D2,
BABAM1, BACC1, BACE1, BAD, BAG4, BAG5, BAG6, BAIAP2, BAK1, BANF1, BANP, BAP1, BATF2, BAX, BAZ1A-AS1, BAZ2A, BBC3, BBIP1, BBLN, BBOF1, BBS1, BBS10, BBS4, BBS5, BBS9,
BCAN-AS2, BCAP29, BCAR3, BCAS2, BCAS3, BCAT2, BCCIP, BCDIN3D, BCKDHA, BCKDK, BCL10, BCL2, BCL2L12, BCL2L13, BCL2L2, BCL2L2-PABPN1, BCL6, BCL6B, BCL7B, BCL7C, BCL9, BCL9L, BCLAF1, BCORL1, BCS1L,
BDH2, BDNF-AS, BDP1, BECN1, BEST1, BET1, BET1L, BFAR, BHLHE40, BICD2, BIN3, BIRC5, BIRC6, BISPR, BIVM, BKGD, BLCAP, BLM, BLMH, BLOC1S1, BLOC1S3, BLOC1S4, BLOC1S5, BLOC1S5-TXNDC5, BLOC1S6,
BLTP1, BLTP2, BLZF1, BMAL1, BMERB1, BMP5, BMS1, BMS1P4, BMS1P4-AGAP5, BNIP1, BNIP2, BNIP3L, BNIP3P23, BOD1, BOD1L1, BOLA1, BOLA3, BOLA3-DT, BOP1, BORCS5, BORCS7, BORCS8, BPGM, BPHL, BPNT1,
BRAF, BRAP, BRAT1, BRCA1, BRCA2, BRD10, BRD2, BRD3, BRD3OS, BRD4, BRD7, BRD8, BRD9, BRF2, BRI3, BRIX1, BRK1, BRME1, BRMS1, BRMS1L, BROX, BRPF1, BRSK1, BRWD1, BRWD3,
BSCL2, BSG, BST2, BTAF1, BTBD1, BTBD10, BTBD19, BTBD9, BTD, BTF3, BTF3L4, BTG1, BTK, BTNL12P, BTRC, BUB1, BUB1B, BUB3, BUD13, BUD13-DT, BUD23, BUD31, BX284668.6, BX323046.1, BYSL,
BZW1, BZW1-AS1, BZW2, C10orf143, C10orf88, C10orf88B, C10orf95-AS1, C11orf52, C11orf58, C11orf68, C11orf71, C11orf98, C12orf43, C12orf57, C12orf60, C12orf76, C14orf119, C14orf93, C15orf40, C16orf46, C16orf86, C16orf95, C16orf95-DT, C17orf100, C17orf113,
C17orf58, C17orf75, C18orf32, C19orf44, C19orf47, C19orf48P, C19orf53, C19orf81, C1D, C1GALT1C1, C1orf122, C1orf159, C1orf174, C1orf216, C1orf35, C1orf52, C1orf74, C1QBP, C1QTNF6, C1R, C1RL, C1RL-AS1, C2, C20orf144, C20orf96,
C21orf58, C21orf91, C22orf23, C22orf39, C22orf46P, C2CD2L, C2CD3, C2CD4A, C2CD5, C2orf42, C2orf68, C2orf69, C2orf76, C2orf92, C3orf38, C4orf46, C5orf15, C5orf22, C5orf24, C5orf58, C6orf120, C6orf136, C6orf52, C6orf62, C6orf89,
C7orf25, C8G, C8orf33, C8orf44, C8orf76, C8orf82, C9orf163, C9orf40, C9orf43, C9orf72, C9orf78, C9orf85, CA11, CA13, CA5BP1, CAAP1, CAB39, CAB39L, CABIN1, CABLES1, CABLES2, CACFD1, CACNB3, CACNB4, CACNG8,
CACTIN, CACUL1, CACYBP, CAD, CAGE1, CALCOCO1, CALCOCO2, CALCRL, CALM1, CALM2, CALM3, CALR, CALR3, CALU, CAMKMT, CAMLG, CAMTA1, CAMTA2, CAND1, CANT1, CANX, CAP1, CAP1P2, CAPG, CAPN10,
CAPN10-DT, CAPN14, CAPN15, CAPNS1, CAPRIN1, CAPRIN2, CAPS2, CAPZA1, CAPZB, CARD8, CARD8-AS1, CARF, CARM1, CARS1, CARS2, CASC2, CASC3, CASKIN2, CASP6, CASP7, CASP8, CASP9, CASS4, CASTOR2, CASTOR3P,
CATSPER4, CATSPERD, CATSPERG, CAV1, CBLB, CBLL1, CBLL1-AS1, CBR4, CBX1, CBX3, CBX5, CBX8, CBY1, CC2D1A, CC2D2A, CCAR1, CCAR2, CCDC102B, CCDC106, CCDC107, CCDC117, CCDC12, CCDC121, CCDC124, CCDC126,
CCDC127, CCDC13, CCDC137, CCDC138, CCDC14, CCDC142, CCDC146, CCDC150, CCDC152, CCDC157, CCDC159, CCDC163, CCDC167, CCDC174, CCDC18, CCDC191, CCDC192, CCDC22, CCDC24, CCDC25, CCDC28A, CCDC28A-AS1, CCDC34, CCDC38, CCDC40,
CCDC43, CCDC47, CCDC51, CCDC57, CCDC59, CCDC66, CCDC71, CCDC77, CCDC8, CCDC80, CCDC82, CCDC85C, CCDC86, CCDC88A, CCDC88C, CCDC88C-DT, CCDC9, CCDC90B, CCDC91, CCDC93, CCDC97, CCL22, CCL5, CCM2, CCNA2,
CCNB3, CCNC, CCND1, CCND3, CCNDBP1, CCNH, CCNI, CCNK, CCNL1, CCNL2, CCNT1, CCNT2, CCNY, CCP110, CCPG1, CCT2, CCT3, CCT4, CCT5, CCT6B, CCT6P1, CCT7, CCT8, CCZ1, CCZ1B,
CCZ1P1, CD164, CD22, CD27-AS1, CD2BP2, CD320, CD33, CD46, CD53, CD55, CD68, CD70, CD72, CD74, CD80, CD82, CD86, CDADC1, CDAN1, CDC123, CDC14A, CDC16, CDC20, CDC20-DT, CDC23,
CDC25A, CDC25B, CDC25C, CDC26, CDC34, CDC37, CDC40, CDC42, CDC42BPB, CDC42BPG, CDC42EP4, CDC42SE1, CDC42SE2, CDC45, CDC50A, CDC6, CDC73, CDCA2, CDCA3, CDCA4, CDCA5, CDCA7, CDCA7L, CDCA8, CDH12,
CDH13-AS2, CDIN1, CDIP1, CDIPT, CDIPTOSP, CDK1, CDK10, CDK11A, CDK11B, CDK12, CDK13, CDK16, CDK19, CDK20, CDK2AP1, CDK2AP2, CDK5, CDK5RAP1, CDK5RAP2, CDK5RAP3, CDK6, CDK7, CDK8, CDK9, CDKAL1,
CDKL3, CDKN2AIP, CDKN2C, CDKN2D, CDKN3, CDNF, CDON, CDS2, CDT1, CDV3, CEACAM20, CEBPA, CEBPA-DT, CEBPB-AS1, CEBPZ, CELF1, CELSR3, CEND1, CENPA, CENPBD1P, CENPC, CENPE, CENPF, CENPK, CENPL,
CENPN, CENPO, CENPP, CENPQ, CENPS, CENPS-CORT, CENPT, CENPU, CENPW, CENPX, CEP104, CEP120, CEP128, CEP131, CEP152, CEP162, CEP164, CEP170, CEP19, CEP192, CEP250, CEP290, CEP350, CEP41, CEP43,
CEP44, CEP57, CEP57L1, CEP63, CEP68, CEP76, CEP85, CEP85L, CEP89, CEP95, CEP97, CERCAM, CERT1, CES2, CETN2, CETN3, CETN3-AS1, CFAP119, CFAP144, CFAP20, CFAP210, CFAP221, CFAP263, CFAP298, CFAP298-TCP10L,
CFAP410, CFAP43, CFAP46, CFAP52, CFAP53, CFAP54, CFAP57, CFAP58, CFAP58-DT, CFAP61, CFAP65, CFAP68, CFAP69, CFAP74, CFAP77, CFAP91, CFAP95, CFAP95-DT, CFAP96, CFAP99, CFB, CFDP1, CFL1, CFL1P1, CFLAR,
CGB7, CGGBP1, CGRRF1, CHAC2, CHAF1B, CHAMP1, CHCHD1, CHCHD2, CHCHD3, CHCHD4, CHCHD5, CHCHD6, CHCT1, CHD1, CHD1L, CHD2, CHD3, CHD4, CHD6, CHD8, CHD9, CHEK1, CHEK2, CHERP, CHFR,
CHIC2, CHID1, CHKB, CHKB-DT, CHL1, CHLSN, CHM, CHMP1A, CHMP1B, CHMP2A, CHMP2B, CHMP3, CHMP4A, CHMP4B, CHMP6, CHMP7, CHN1, CHPF, CHPF2, CHRAC1, CHRNB1, CHROMR, CHST11, CHSY1, CHTF8,
CHTOP, CHUK, CHURC1, CHURC1-FNTB, CIAO1, CIAO2A, CIAO2B, CIAO3, CIAPIN1, CIB1, CIC, CIDECP1, CINP, CIP2A, CIPC, CIRBP, CIRSR, CISD1, CISD3, CISH, CIZ1, CKAP2L, CKAP5, CKMT2-AS1, CKS2,
CLASP1, CLASP2, CLASRP, CLCN3, CLCN6, CLCN7, CLDN1, CLDN10, CLDN12, CLDND1, CLDND2, CLEC16A, CLHC1, CLIC1, CLINT1, CLIP1, CLK1, CLK2, CLK3, CLN3, CLN5, CLNS1A, CLOCK, CLP1, CLPB,
CLPP, CLPTM1, CLPTM1L, CLPX, CLSTN3, CLTA, CLTC, CLUH, CMAS, CMC1, CMC2, CMPK1, CMTM3, CMTR1, CMTR2, CNBD2, CNBP, CNDP2, CNEP1R1, CNGA4, CNIH1, CNIH2, CNIH3, CNIH4, CNKSR3,
CNN2, CNNM2, CNNM4, CNOT1, CNOT10, CNOT11, CNOT12, CNOT2, CNOT3, CNOT4, CNOT6, CNOT7, CNOT8, CNOT9, CNPPD1, CNPY2, CNPY4, CNST, CNTD1, CNTNAP2, CNTROB, COA1, COA3, COA4, COA5,
COA6, COA6-AS1, COA8, COASY, COG1, COG2, COG3, COG5, COG7, COG8, COIL, COL7A1, COL9A2, COMMD1, COMMD10, COMMD2, COMMD4, COMMD5, COMMD6, COMMD9, COMT, COPA, COPB1, COPE, COPG2,
COPS2, COPS3, COPS4, COPS5, COPS6, COPS7A, COPS7B, COPS8, COPS8-DT, COPS9, COPZ1, COQ10A, COQ3, COQ4, COQ5, COQ6, COQ7, COQ7-DT, COQ8A, COQ9, CORO1C, CORO7, COX10, COX10-DT, COX11,
COX14, COX15, COX16, COX17, COX18, COX19, COX20, COX4I1, COX5A, COX5B, COX6A1, COX6B1, COX6C, COX7A2, COX7A2L, COX7B, COX7C, COX7CP3, COX8A, COXFA4, CP, CPAP, CPB2-AS1, CPD, CPE,
CPEB3, CPEB4, CPLANE1, CPLANE2, CPNE1, CPOX, CPPED1, CPS1, CPSF1, CPSF2, CPSF4, CPSF7, CPT1A, CPTP, CR559946.1, CR936218.1, CRADD, CRAT, CRBN, CREB3, CREB3L4, CREBL2, CREBRF, CREBZF, CRELD2,
CREM, CRIPT, CRK, CRKL, CRLF3, CRLS1, CRNKL1, CROCCP2, CRTAP, CRTC2, CRTC3, CRTC3-AS1, CRY1, CRY2, CRYBB2P1, CRYGS, CRYZ, CRYZL1, CSAD, CSAG1, CSAG4, CSDE1, CSE1L-DT, CSK, CSKMT,
CSNK1A1, CSNK1G1, CSNK1G2, CSNK2A1, CSNK2A2, CSNK2B, CSPP1, CSRNP2, CSRP1, CSRP1-AS1, CSTB, CSTF1, CSTF2, CSTF2T, CSTF3, CSTF3-DT, CSTPP1, CT62, CTAGE7P, CTB-30L5.1, CTCF, CTDNEP1, CTDP1, CTDP1-DT, CTDSP1,
CTDSP2, CTDSPL2, CTIF, CTNNB1, CTNNBL1, CTNND1, CTNS, CTR9, CTSA, CTSC, CTSD, CTSF, CTSL, CTU1, CTU2, CUEDC2, CUL2, CUL3, CUL4A, CUL4B, CUL5, CUL7, CUL9, CUTA, CUTC,
CWC15, CWC22, CWC25, CWC27, CWF19L1, CWF19L2, CXorf58, CXXC1, CXXC5, CXXC5-AS1, CYB561A3, CYB561D1, CYB561D2, CYB5A, CYB5B, CYB5D1, CYB5D2, CYB5R1, CYB5R4, CYB5R5, CYBA, CYC1, CYCS, CYLD, CYP20A1,
CYP24A1, CYP39A1, CYP46A1, CYP4V2, CYP51A1, CYP51A1-AS1, CYREN, CYRIB, CYSRT1, CYTH2, CZIB, CZIB-DT, DAAM1, DAB1, DACT3, DACT3-AS1, DAGLA, DAGLB, DALRD3, DANCR, DAP3, DAPK3, DARS1, DARS1-AS1, DARS2,
DAXX, DAZAP1, DAZAP2, DBF4, DBF4B, DBI, DBNL, DBP, DBR1, DCAF1, DCAF11, DCAF12, DCAF13, DCAF17, DCAF4L2, DCAF6, DCAF8, DCAKD, DCBLD2, DCDC1, DCK, DCLRE1A, DCLRE1B, DCP1A, DCP1B,
DCPH1, DCTN1, DCTN2, DCTN4, DCTN5, DCTN6, DCTN6-DT, DCTPP1, DCUN1D2, DCUN1D3, DCUN1D4, DCUN1D5, DDA1, DDB1, DDHD1, DDHD1-DT, DDIAS, DDIT3, DDOST, DDR2, DDX1, DDX10, DDX17, DDX18, DDX19A,
DDX19A-DT, DDX19B, DDX21, DDX23, DDX24, DDX25, DDX27, DDX31, DDX39A, DDX41, DDX42, DDX46, DDX47, DDX49, DDX5, DDX50, DDX51, DDX54, DDX55, DDX56, DDX59, DDX6, DEAF1, DECR1, DECR2,
DEDD, DEF6, DEF8, DELE1, DEMA1, DENND1A, DENND2B, DENND3, DENND4A, DENND4B, DENND4C, DENR, DEPDC1B, DEPDC4, DEPDC5, DEPTOR, DERA, DERL1, DERL2, DESI1, DESI2, DET1, DFFA, DFFB, DGAT1,
DGAT2, DGAT2-DT, DGCR8, DGKA, DGKZ, DGUOK, DHCR7, DHCR7-DT, DHDDS, DHFR, DHPS, DHRS1, DHRS13, DHRS3, DHRS7B, DHTKD1, DHX15, DHX16, DHX29, DHX30, DHX32, DHX33, DHX34, DHX35, DHX36,
DHX37, DHX38, DHX40, DHX57, DHX8, DHX9, DIABLO, DIAPH1, DIAPH1-AS1, DIAPH3, DICER1, DICER1-AS1, DIDO1, DIMT1, DIP2A, DIP2B, DIS3, DIS3L2, DISP3, DKK1, DKKL1, DLAT, DLG1, DLG1-AS1, DLG2,
DLG4, DLL1, DLST, DMAC2, DMAC2L, DMAP1, DMWD, DMXL1, DNA2, DNAAF1, DNAAF10, DNAAF11, DNAAF19, DNAAF3, DNAAF4, DNAAF4-CCPG1, DNAAF5, DNAAF8, DNAH7, DNAI4, DNAI7, DNAJA1, DNAJA2, DNAJA2-DT, DNAJA3,
DNAJB1, DNAJB11, DNAJB12, DNAJB13, DNAJB14, DNAJB4, DNAJB5, DNAJB6, DNAJC10, DNAJC11, DNAJC12, DNAJC13, DNAJC14, DNAJC16, DNAJC17, DNAJC18, DNAJC19, DNAJC2, DNAJC24, DNAJC25, DNAJC25-GNG10, DNAJC27, DNAJC27-AS1, DNAJC28, DNAJC3,
DNAJC3-DT, DNAJC30, DNAJC5, DNAJC7, DNAJC8, DNAJC9-AS1, DNAL1, DNAL4, DNASE1, DND1, DNLZ, DNM1, DNM1L, DNM2, DNMT1, DNMT3A, DNMT3B, DNPEP, DNPEP-AS1, DNPH1, DNTTIP1, DNTTIP2, DOCK10, DOCK4, DOCK7,
DOCK7-DT, DOCK8, DOCK9, DOHH, DOLPP1, DOP1A, DOT1L, DPAGT1, DPCD, DPF1, DPF2, DPH1, DPH2, DPH3, DPH5, DPH5-DT, DPH6, DPH6-DT, DPH7, DPM1, DPM2, DPM3, DPP3, DPP8, DPP9,
DPY19L1, DPY19L3, DPY19L3-DT, DPY19L4, DPY30, DPYSL3, DPYSL5, DQX1, DR1, DRAM1, DRAM2, DRAP1, DRC10, DRC2, DRC3, DRC4, DRC7, DRC9, DRG2, DROSHA, DSE, DSN1, DSTYK, DTD1, DTD2,
DTNB, DTWD1, DTWD2, DTX1, DTX2, DTYMK, DUS1L, DUS2, DUS3L, DUS4L, DUSP10, DUSP12, DUSP15, DUSP28, DUSP3, DUSP5, DUT, DUT-AS1, DVL2, DXO, DYM, DYNC1H1, DYNC1I2, DYNC1LI2, DYNC1LI2-DT,
DYNC2H1, DYNC2I1, DYNC2I2, DYNC2LI1, DYNLL1, DYNLL2, DYNLL2-DT, DYNLRB1, DYNLRB2, DYNLT2, DYNLT2B, DYRK1A, DYRK1B, DYRK3, DYRK4, DZANK1, DZIP3, E2F3, E2F4, E2F6, E2F8, E4F1, EAF1, EAPP, EARS2,
EBAG9, EBF1, EBLN3P, EBNA1BP2, ECD, ECE2, ECH1, ECHDC1, ECHDC2, ECI1, ECSIT, EDC3, EDC4, EDEM2, EDEM3, EDF1, EDN1, EDRF1, EDRF1-DT, EED, EEF1A1, EEF1A1P23, EEF1AKMT2, EEF1AKMT3, EEF1B2,
EEF1D, EEF1E1, EEF1G, EEF2, EEF2K, EEFSEC, EFCAB12, EFCAB13, EFCAB14, EFCAB6, EFCAB6-DT, EFCAB7, EFCAB8, EFEMP2, EFHB, EFHC1, EFHD1, EFL1, EFNA3, EFNA5, EFNB2, EFTUD2, EGLN2, EHD1, EHD2,
EHD3, EHHADH, EHMT1, EHMT2, EI24, EID3, EIF1, EIF1AD, EIF1B, EIF2A, EIF2AK2, EIF2B1, EIF2B2, EIF2B3, EIF2B4, EIF2B5, EIF2D, EIF2S1, EIF2S2, EIF2S3, EIF3A, EIF3B, EIF3D, EIF3E, EIF3F,
EIF3G, EIF3H, EIF3I, EIF3J, EIF3J-DT, EIF3K, EIF3L, EIF3M, EIF4A1, EIF4A2, EIF4A3, EIF4B, EIF4E, EIF4E2, EIF4EBP1, EIF4ENIF1, EIF4G1, EIF4G2, EIF4H, EIF5, EIF5A, EIF5B, EIF6, EIPR1, ELAC1,
ELAC2, ELAVL1, ELF1, ELF3, ELK4, ELL, ELL2, ELMO2, ELMOD2, ELMOD3, ELOA, ELOA-AS1, ELOB, ELOC, ELOVL1, ELP1, ELP2, ELP3, ELP5, ELP6, EMC1, EMC1-AS1, EMC10, EMC3, EMC4,
EMC6, EMC7, EMC8, EMC9, EME1, EME2, EMG1, EMG1-1, EML2, EML2-AS1, EML3, EML6, EMP3, EMSY, EMSY-DT, ENC1, ENDOG, ENDOV, ENGASE, ENKD1, ENO1, ENO1-AS1, ENO3, ENOSF1, ENOX2,
ENPP3, ENSA, ENSG00000064489, ENSG00000100101, ENSG00000105793, ENSG00000111780, ENSG00000111850, ENSG00000115239, ENSG00000119812, ENSG00000120341, ENSG00000120709, ENSG00000124593, ENSG00000130703, ENSG00000139323, ENSG00000140650, ENSG00000141979, ENSG00000144455, ENSG00000144785, ENSG00000148362, ENSG00000152926, ENSG00000158169, ENSG00000158747, ENSG00000159216, ENSG00000163156, ENSG00000164053,
ENSG00000166272, ENSG00000166848, ENSG00000167774, ENSG00000167807, ENSG00000168852, ENSG00000169093, ENSG00000170919, ENSG00000171570, ENSG00000174840, ENSG00000176222, ENSG00000176700, ENSG00000176912, ENSG00000177337, ENSG00000180385, ENSG00000181135, ENSG00000181222, ENSG00000184220, ENSG00000186301, ENSG00000186448, ENSG00000186854, ENSG00000188002, ENSG00000188185, ENSG00000188223, ENSG00000196096, ENSG00000196295,
ENSG00000196605, ENSG00000196741, ENSG00000196826, ENSG00000197099, ENSG00000197692, ENSG00000197912, ENSG00000198106, ENSG00000200084, ENSG00000200895, ENSG00000202360, ENSG00000203321, ENSG00000203363, ENSG00000203441, ENSG00000203497, ENSG00000203546, ENSG00000203761, ENSG00000203804, ENSG00000204055, ENSG00000204685, ENSG00000205464, ENSG00000206145, ENSG00000206417, ENSG00000206828, ENSG00000212127, ENSG00000212978,
ENSG00000213888, ENSG00000213904, ENSG00000214145, ENSG00000214347, ENSG00000214439, ENSG00000215067, ENSG00000215154, ENSG00000215447, ENSG00000215452, ENSG00000215790, ENSG00000215838, ENSG00000215878, ENSG00000221990, ENSG00000223473, ENSG00000223508, ENSG00000223546, ENSG00000223635, ENSG00000223653, ENSG00000223745, ENSG00000223797, ENSG00000224032, ENSG00000224043, ENSG00000224157, ENSG00000224220, ENSG00000224311,
ENSG00000224358, ENSG00000224467, ENSG00000224505, ENSG00000224616, ENSG00000224786, ENSG00000224897, ENSG00000225138, ENSG00000225506, ENSG00000225806, ENSG00000225880, ENSG00000225975, ENSG00000226200, ENSG00000226803, ENSG00000226819, ENSG00000226853, ENSG00000226864, ENSG00000226912, ENSG00000226968, ENSG00000227036, ENSG00000227398, ENSG00000227492, ENSG00000227540, ENSG00000227775, ENSG00000227799, ENSG00000227910,
ENSG00000227946, ENSG00000228015, ENSG00000228144, ENSG00000228175, ENSG00000228201, ENSG00000228265, ENSG00000228274, ENSG00000228288, ENSG00000228293, ENSG00000228327, ENSG00000228350, ENSG00000228624, ENSG00000228782, ENSG00000229097, ENSG00000229273, ENSG00000229291, ENSG00000229325, ENSG00000229388, ENSG00000229666, ENSG00000229766, ENSG00000230091, ENSG00000230124, ENSG00000230185, ENSG00000230202, ENSG00000230216,
ENSG00000230280, ENSG00000230310, ENSG00000230372, ENSG00000230400, ENSG00000230530, ENSG00000230658, ENSG00000231294, ENSG00000231304, ENSG00000231533, ENSG00000231703, ENSG00000231770, ENSG00000232098, ENSG00000232104, ENSG00000232508, ENSG00000232963, ENSG00000233008, ENSG00000233246, ENSG00000233396, ENSG00000233483, ENSG00000233509, ENSG00000233529, ENSG00000233547, ENSG00000233797, ENSG00000233806, ENSG00000234174,
ENSG00000234419, ENSG00000234494, ENSG00000234678, ENSG00000235042, ENSG00000235214, ENSG00000235354, ENSG00000235790, ENSG00000235944, ENSG00000236153, ENSG00000236200, ENSG00000236255, ENSG00000236269, ENSG00000236514, ENSG00000236519, ENSG00000236617, ENSG00000236677, ENSG00000236751, ENSG00000236869, ENSG00000236930, ENSG00000237004, ENSG00000237436, ENSG00000237864, ENSG00000237945, ENSG00000238279, ENSG00000239523,
ENSG00000239969, ENSG00000240050, ENSG00000240097, ENSG00000240790, ENSG00000241434, ENSG00000242073, ENSG00000242136, ENSG00000242337, ENSG00000242444, ENSG00000243024, ENSG00000244036, ENSG00000244619, ENSG00000244879, ENSG00000245059, ENSG00000245261, ENSG00000245281, ENSG00000245322, ENSG00000245552, ENSG00000245694, ENSG00000245904, ENSG00000245910, ENSG00000245958, ENSG00000246250, ENSG00000246334, ENSG00000246560,
ENSG00000247199, ENSG00000247324, ENSG00000248101, ENSG00000248121, ENSG00000248161, ENSG00000248275, ENSG00000248278, ENSG00000248503, ENSG00000248590, ENSG00000248925, ENSG00000249494, ENSG00000249572, ENSG00000249650, ENSG00000249673, ENSG00000249740, ENSG00000249745, ENSG00000249898, ENSG00000250222, ENSG00000250299, ENSG00000250474, ENSG00000250644, ENSG00000251298, ENSG00000251368, ENSG00000251445, ENSG00000251535,
ENSG00000251569, ENSG00000252211, ENSG00000253133, ENSG00000253258, ENSG00000253320, ENSG00000253546, ENSG00000253582, ENSG00000253603, ENSG00000253695, ENSG00000253712, ENSG00000253720, ENSG00000254427, ENSG00000254483, ENSG00000254553, ENSG00000254572, ENSG00000254635, ENSG00000254678, ENSG00000254692, ENSG00000254732, ENSG00000254762, ENSG00000254860, ENSG00000254929, ENSG00000254979, ENSG00000255073, ENSG00000255104,
ENSG00000255139, ENSG00000255145, ENSG00000255198, ENSG00000255234, ENSG00000255254, ENSG00000255292, ENSG00000255339, ENSG00000255432, ENSG00000255439, ENSG00000255507, ENSG00000255508, ENSG00000255513, ENSG00000255517, ENSG00000255539, ENSG00000255568, ENSG00000255663, ENSG00000255835, ENSG00000255968, ENSG00000255992, ENSG00000256028, ENSG00000256073, ENSG00000256100, ENSG00000256206, ENSG00000256342, ENSG00000256377,
ENSG00000256407, ENSG00000256500, ENSG00000256566, ENSG00000256591, ENSG00000256632, ENSG00000256646, ENSG00000256825, ENSG00000256861, ENSG00000256950, ENSG00000256966, ENSG00000257052, ENSG00000257155, ENSG00000257379, ENSG00000257444, ENSG00000257489, ENSG00000257800, ENSG00000257839, ENSG00000257921, ENSG00000258017, ENSG00000258082, ENSG00000258101, ENSG00000258311, ENSG00000258325, ENSG00000258427, ENSG00000258465,
ENSG00000258539, ENSG00000258568, ENSG00000258665, ENSG00000258674, ENSG00000258677, ENSG00000258704, ENSG00000258790, ENSG00000258881, ENSG00000258924, ENSG00000258957, ENSG00000259003, ENSG00000259066, ENSG00000259080, ENSG00000259115, ENSG00000259130, ENSG00000259164, ENSG00000259238, ENSG00000259251, ENSG00000259347, ENSG00000259349, ENSG00000259467, ENSG00000259522, ENSG00000259595, ENSG00000259652, ENSG00000259687,
ENSG00000259784, ENSG00000259843, ENSG00000259867, ENSG00000259900, ENSG00000259943, ENSG00000259953, ENSG00000260000, ENSG00000260018, ENSG00000260057, ENSG00000260093, ENSG00000260101, ENSG00000260170, ENSG00000260213, ENSG00000260219, ENSG00000260233, ENSG00000260285, ENSG00000260342, ENSG00000260352, ENSG00000260404, ENSG00000260498, ENSG00000260519, ENSG00000260526, ENSG00000260565, ENSG00000260572, ENSG00000260608,
ENSG00000260657, ENSG00000260669, ENSG00000260729, ENSG00000260735, ENSG00000260774, ENSG00000260778, ENSG00000260806, ENSG00000260927, ENSG00000261002, ENSG00000261056, ENSG00000261067, ENSG00000261071, ENSG00000261202, ENSG00000261226, ENSG00000261242, ENSG00000261420, ENSG00000261423, ENSG00000261427, ENSG00000261431, ENSG00000261459, ENSG00000261485, ENSG00000261514, ENSG00000261553, ENSG00000261575, ENSG00000261832,
ENSG00000261884, ENSG00000261886, ENSG00000262001, ENSG00000262099, ENSG00000262304, ENSG00000262481, ENSG00000262587, ENSG00000262633, ENSG00000262660, ENSG00000262728, ENSG00000262879, ENSG00000263020, ENSG00000263063, ENSG00000263212, ENSG00000263293, ENSG00000263809, ENSG00000263884, ENSG00000264187, ENSG00000264538, ENSG00000264668, ENSG00000264772, ENSG00000264920, ENSG00000265257, ENSG00000265342, ENSG00000265818
